# myelination of posterior lateral line nerve axons

Organism: Danio rerio
Source: ZFIN single-gene phenotypes, by affected structure or process
Aspect: biological process

The formation of compact myelin sheaths around the axons of the posterior lateral line nerve.

Genes whose perturbation gives this phenotype (5):
- ndrg4 (NDRG family member 4): (decreased process quality) WT + CRISPR1-ndrg4 ZDB-PUB-161203-13
- prnprs3 (prion protein, related sequence 3): (decreased occurrence) ba4Tg + MO4-tp53 + MO5-prnprs3 ZDB-PUB-141202-5; (decreased occurrence) ba4Tg + MO5-prnprs3 ZDB-PUB-141202-5; (decreased occurrence) ba4Tg; zf148Tg + MO4-tp53 + MO5-prnprs3 ZDB-PUB-141202-5; 1 more
- eif2b3 (eukaryotic translation initiation factor 2B subunit gamma): (disrupted) eif2b3<ck156a/ck156a>; ck1Tg ZDB-PUB-210202-2
- adgrg6 (adhesion G protein-coupled receptor G6): (arrested) adgrg6<st49/st49>; zf504Tg ZDB-PUB-130710-80; (arrested) adgrg6<st49/st49> ZDB-PUB-130710-80; (disrupted) AB + MO4-adgrg6 ZDB-PUB-131105-10; 1 more
- sec63 (SEC63 homolog, protein translocation regulator): (decreased process quality) sec63<st67/st67> ZDB-PUB-120807-44

Identifier: GO:0048932
Parent terms: is a myelination of lateral line nerve axons; part of posterior lateral line nerve glial cell morphogenesis involved in differentiation
